Car 20Bbz Estimulado Com Seu Ligante
Homo sapiens, Enrichr library Enrichr Users Contributed Lists 2020

Set type: gene lists contributed by users
Resource: https://maayanlab.cloud/Enrichr

Genes (1009):
AADACL4, AAK1, ABCC5, ABHD4, ACAT1, ACAT2, ACER1, ACTR10, ADAM19, ADAMTS19, ADAMTS3, ADCK5, ADCY6, ADD2, AFG2A, AGL, AHCTF1, AIG1, AKT3, ALDH1L2, ALOX12, ALPG, ALPI, ALPP, AMT,
ANKRD33B, ANKRD37, ANKS6, ANXA5, AOC2, APAF1, APBB2, APOBR, APOF, APOL1, APOL2, APOL3, APOL4, AQP2, AQP7, AQP7B, AQP7P3, AQR, ARC, ARHGAP20, ARHGAP30, ARHGAP4, ARHGDIA, ARID5A, ARSI,
ASPRV1, ATE1, ATF4, ATG2B, ATL2, ATP1B1, B2M, B3GNT8, B4GALNT2, BAG1, BAIAP2L1, BANF1, BATF3, BBS10, BBS5, BCAN, BCL2A1, BCO2, BCOR, BDKRB1, BEND7, BHLHA9, BICC1, BIVM, BMI1,
BMP2, BRF2, BSCL2, BTBD6, BTF3L4, BTRC, C1D, C1GALT1C1, C1QTNF9, C1QTNF9B, C4BPA, CAB39L, CABP1, CACNA1I, CALU, CAST, CAV2, CBY1, CC2D2A, CC2D2B, CCDC127, CCDC169, CCDC182, CCDC59, CCDC6,
CCL11, CCL13, CCL4, CCL4L1, CCL4L2, CCL8, CCND2, CD200R1, CD200R1L, CD226, CD247, CD27, CD33, CD3D, CD52, CD69, CD82, CD84, CD96, CDC14B, CDC14C, CDC42EP1, CDH12, CDHR5, CDK20,
CDKN2D, CEACAM1, CEACAM5, CEACAM6, CEACAM7, CENPB, CENPE, CEP89, CETN2, CFAP184, CGA, CGNL1, CH25H, CHADL, CHP1, CHRFAM7A, CHRNA6, CHRNA7, CHST15, CHST2, CILP, CLCC1, CLCN3, CLDN12, CLEC14A,
CLN5, CLOCK, CLRN2, CLRN3, CLU, CMYA5, CNFN, CNNM4, CNOT7, CNPY1, CNTNAP3, CNTNAP3B, CNTNAP3C, COL9A2, COL9A3, COMMD3-BMI1, COPS4, CORO1C, COX5B, CPEB4, CPS1, CPSF4L, CREB3, CSNK1G3, CTH,
CTNNBL1, CTSW, CWC22, CX3CL1, CYB561, CYFIP2, CYP24A1, CYP2C18, CYP2C19, CYP2C9, CYTH4, DAPK1, DCAF8L1, DCAF8L2, DDAH2, DDX10, DEAF1, DEF6, DEPDC1, DEPDC5, DEXI, DGKE, DHFR, DHFR2, DHRS4,
DHRS4L1, DHRS4L2, DHX29, DKC1, DLX2, DMXL2, DNA2, DNAAF3, DNAH17, DNAJC28, DNAL1, DPPA3, DPYSL3, DRAP1, DRC12, DSC3, DTX2, DUSP2, DUSP26, DZIP3, EEF1B2, EEF1D, EFEMP1, EGF, EGR3,
EIF4A2, EIF4B, ELF5, EMB, EOMES, EPHA10, EPHX2, EPSTI1, ERBB3, ESCO2, EVA1B, F9, FADS6, FAM163A, FAM220A, FAM220BP, FAM47A, FAM47B, FAM47C, FAM47DP, FAM76A, FANCF, FBLN7, FBXO17, FBXW10,
FBXW10B, FCN1, FCN2, FDPS, FER1L4, FERMT1, FERMT2, FEZ1, FGB, FGF6, FGFR4, FGR, FIBIN, FJX1, FKBP2, FLRT1, FMN1, FMO6P, FN1, FOXC1, FOXD3, FPR2, FPR3, FRG2, FRG2B,
FRG2C, FSCN2, FXYD2, FZD7, FZD9, GAB1, GABRA3, GABRR2, GAL3ST1, GALNT9, GATA6, GCM1, GDA, GDAP1, GDPD3, GFPT2, GGCT, GGT1, GGT2P, GGT3P, GGTLC1, GGTLC2, GGTLC3, GHRHR, GLB1,
GLRX, GMFG, GNA15, GNB4, GNG4, GOLGA2, GOLIM4, GOT1L1, GPA33, GPATCH11, GPC5, GPR160, GPR21, GPR63, GPT2, GRIK2, GRIP1, GSTCD, GTF2H5, GTF2I, GTF3C4, GTPBP6, GUF1, GYPA, GYPB,
GYPE, GZMB, GZMH, HAL, HAUS1, HAUS8, HBA1, HBA2, HCCS, HCLS1, HDC, HEG1, HGH1, HHLA1, HIGD1B, HILPDA, HINT2, HLA-DQB1, HLA-DQB2, HMX1, HMX3, HNRNPA1, HNRNPA1L2, HNRNPA1L3, HOXB8,
HOXB9, HOXC6, HPGD, HPS5, HS3ST1, HSDL2, HSPA4L, HTR1B, HTR3B, IFIT1, IFIT1B, IFITM2, IFITM3, IFNA1, IFNA10, IFNA13, IFNA14, IFNA16, IFNA17, IFNA2, IFNA21, IFNA4, IFNA5, IFNA6, IFNA7,
IFNA8, IFNL1, IFNL2, IFNL3, IFT70A, IFT70B, IGF1, IGFBP2, IGFL2, IGFL3, IGFL4, IGHV7-4-1, IGHV7-81, IGLON5, IGSF6, IGSF9B, IKZF5, IL10RA, IL12RB2, IL18, IL20RB, IL23R, ILKAP, IMP3, INHBA,
INSIG1, INTS8, INTS9, INTU, IRF2, ITGA4, ITGA6, ITGAM, ITGB2, ITLN1, ITLN2, ITPA, IYD, KANK1, KAT2B, KCNJ12, KCNJ18, KCNMB3, KCTD1, KCTD6, KHDRBS2, KIAA1549L, KIAA1671, KIF11, KIRREL2,
KIT, KLF3, KLHDC1, KLRC2, KLRC4, KRT10, KRT19, KRT23, KRT76, KRT81, KRT83, KRTAP10-1, KRTAP10-10, KRTAP10-11, KRTAP10-12, KRTAP10-2, KRTAP10-3, KRTAP10-4, KRTAP10-5, KRTAP10-6, KRTAP10-8, KRTAP10-9, KRTAP12-2, KRTAP12-3, KRTAP19-1,
KRTAP19-3, KRTAP19-5, KRTAP19-6, LCLAT1, LCN8, LCT, LEPR, LFNG, LGI4, LGMN, LIPH, LIPT2, LPAR6, LRP5, LRPAP1, LRRC1, LRRC7, LRRFIP1, LRRN1, LRRTM2, LRTOMT, LSAMP, LSM11, LST1, LTA,
LY6K, LY75, LY75-CD302, LZTS1, MALAT1, MAN1A1, MAP1LC3A, MAPK8IP1, MARVELD3, MATN4, MECOM, MED27, MEGF8, MEIS3, MEIS3P1, MEIS3P2, MEOX1, MERTK, MEST, MEX3C, MGARP, MGAT4B, MIA3, MICU1, MIR10B,
MIR126, MIR129-1, MIR142, MIR215, MIR221, MIR223, MIR22HG, MIR30C1, MIR331, MIR34C, MIR494, MIR503, MIR93, MKRN3, MMAB, MMGT1, MMP27, MOCS3, MORN1, MOSPD2, MPEG1, MPZL1, MRGPRX2, MRGPRX3, MRPL2,
MRPL36, MRPS26, MRPS28, MRS2, MS4A3, MSMB, MUSTN1, MXRA7, MYCL, MYCLP1, MYL6, MYRFL, NANOS2, NANOS3, NAP1L2, NAPSA, NDE1, NEDD1, NFE2L3, NFKBIA, NKX2-6, NKX6-3, NME1-NME2, NME2, NME2P1,
NPFFR1, NPPC, NPY4R, NPY4R2, NRCAM, NRG1, NRM, NSMF, NSUN4, NT5C, NT5C3A, NTS, NTSR2, NUCKS1, NUDT1, NUF2, NUFIP1, OCIAD2, OCSTAMP, OGN, OLFML3, OPA1, OPRD1, OR12D3, OR13C8,
OR13C9, OR14C36, OR1D2, OR1D4, OR1D5, OR1E1, OR1E3, OR2B2, OR2L2, OR2L3, OR2L5, OR2L8, OR2V1, OR3A1, OR3A3, OR4C46, OR51B4, OR51I2, OR5D14, OR5K1, OR5K2, OR5P3, ORAI2, OSM, OSMR,
P2RX5, P4HA1, PARD3B, PARP9, PARVG, PCDHB7, PDCD1, PDE4C, PDE4DIP, PDE6D, PDGFRA, PDIA3, PDLIM5, PDZD11, PDZD7, PELI2, PENK, PEX10, PEX12, PFDN5, PGRMC1, PHGDH, PHLDA3, PIK3C2A, PINK1,
PIP4K2B, PKP2, PLA2G10, PLAG1, PLEK, PLEKHF2, PLEKHM3, PLS3, PLSCR4, PNMA3, PNPO, PNRC1, POLR1B, POLR2G, PPARG, PPP1R13B, PPP1R21, PRCP, PREPL, PRG3, PROS1, PRPH2, PRSS1, PRSS2, PRSS3,
PRSS3P2, PSG1, PSG3, PSG4, PSG6, PSG7, PSG8, PSG9, PSMB1, PSMB10, PSMC6, PSMD9, PTAFR, PTCH2, PTGIR, PTK2, PTPN14, PTPN6, PUS1, PUS7, PYROXD2, QRICH2, RAB11FIP4, RAB13, RAB24,
RAB3D, RAB40A, RAB40AL, RAB40B, RAB44, RAD17, RAMP3, RAPGEF5, RASD2, RBBP6, RBMS2, REEP1, RELN, RGCC, RGL2, RGS20, RHOT2, RING1, RINL, RIPK4, RNASE1, RNASE2, RNASE3, RNASE6, RNF182,
RNF183, RNF39, ROBO2, RPF2, RPL13, RPL19, RPL26, RPL26L1, RPL31, RPS17, RPS19, RPS19BP1, RPS20, RPS21, RPS27, RPS27A, RPS3A, RPS9, RPUSD3, RSPH9, RTL1, RTP2, RTP4, RXRB, S100A11,
S100A9, SAA1, SAA2, SACK1A, SAMD4A, SAMHD1, SAPCD2, SAT2, SCAF11, SCAMP5, SCG3, SCTR, SDHC, SDK2, SEMA3A, SERHL, SERHL2, SERPINA9, SERPINB2, SERPINB3, SERPINB4, SERPINF1, SFT2D3, SGCZ, SH2D1B,
SH2D3C, SH3BGRL2, SH3RF2, SHC2, SIGLEC6, SIRT4, SIX6, SKA2, SLC12A5, SLC12A9, SLC16A12, SLC16A13, SLC16A9, SLC17A5, SLC1A5, SLC22A10, SLC22A25, SLC22A9, SLC25A39, SLC25A51, SLC25A52, SLC27A6, SLC29A4, SLC30A2, SLC31A1,
SLC33A1, SLC34A1, SLC35D4, SLC35F1, SLC38A3, SLC45A4, SLC4A4, SLC6A9, SLC9B2, SLCO3A1, SLFN14, SMAD9, SMC1B, SMC4, SMIM24, SMIM3, SNORA62, SNORA64, SNORD33, SNRPF, SNX29, SNX29P2, SOAT2, SOCS2, SOCS4,
SOS1, SOSTDC1, SOX15, SOX17, SOX5, SP7, SPATA45, SPDYA, SPINT2, SPPL2A, SPRY1, SREK1IP1, SRPX2, SSX1, SSX2, SSX2B, SSX3, SSX4, SSX4B, SSX5, SSX6P, SSX7, SSX8P, SSX9P, ST8SIA1,
STEAP1, STEAP1B, SULF2, SUOX, SV2C, SYCN, SYNJ1, SYP, SYT17, SYT6, TAAR5, TAB2, TANC1, TAS2R19, TAS2R20, TAS2R30, TAS2R31, TAS2R33, TAS2R36, TAS2R41, TAS2R43, TAS2R45, TAS2R46, TAS2R50, TBC1D10C,
TBC1D32, TBC1D8, TBCK, TBP, TCF4, TCHH, TDP2, TECPR1, TECTA, TENM2, TERF1, TET1, TEX15, TEX9, TFR2, TGFBR3, THAP3, THBS3, THUMPD3-AS1, TIMM23, TIMM23B, TIMM8A, TIMM8B, TIMP3, TLE4,
TLR7, TM9SF4, TMA7, TMA7B, TMED8, TMEM106B, TMEM117, TMEM131, TMEM132E, TMEM144, TMEM179B, TMEM214, TMEM229A, TMEM229B, TMEM234, TMEM256, TMEM50B, TMEM60, TMEM95, TNFAIP1, TNFSF10, TNP1, TOMT, TP63, TPD52,
TPD52L1, TPPP3, TPTE, TPTE2, TRANK1, TRDN, TREM2, TRIM24, TRIM52, TRMT11, TRMT61A, TSHR, TSPAN11, TSTD3P, TTC23, TTC3, TTI1, TTLL7, TYW1, TYW1B, U2SURP, UBA3, UBAP2L, UBASH3A, UBE2D1,
UBE4A, UBLCP1, UBXN1, UCN, UCN3, UFM1, UGT8, UPB1, UQCR11, UQCRFS1, UQCRFS1P1, UQCRH, UQCRHL, USP17L1, USP17L10, USP17L11, USP17L12, USP17L13, USP17L15, USP17L17, USP17L18, USP17L19, USP17L2, USP17L20, USP17L21,
USP17L22, USP17L24, USP17L25, USP17L26, USP17L27, USP17L28, USP17L29, USP17L3, USP17L30, USP17L4, USP17L5, USP17L6P, USP17L7, USP17L8, USP21, USP6NL, UST, VCAN, VHL, VPREB3, VPS54, WASF1, WDR36, WDR38, WNT3A,
XK, YBX2, ZAP70, ZBTB16, ZBTB25, ZBTB41, ZBTB42, ZBTB47, ZC2HC1A, ZC4H2, ZDHHC9, ZKSCAN3, ZKSCAN4, ZMAT3, ZNF117, ZNF267, ZNF296, ZNF35, ZNF354B, ZNF354C, ZNF398, ZNF45, ZNF490, ZNF595, ZNF683,
ZNF708, ZNF716, ZNF718, ZNF726, ZNF728, ZNF732, ZNF836, ZNF841, ZNF90
